microRNA set: Lsm14b
Species: Mus musculus
Database: miEAA, NPInter mature

microRNAs (10):
mmu-miR-17-3p, mmu-miR-18a-3p, mmu-miR-18b-5p, mmu-miR-1952, mmu-miR-339-3p, mmu-miR-369-3p, mmu-miR-421-3p, mmu-miR-682, mmu-miR-7a-1-3p, mmu-miR-874-3p
